# chorionic trophoblast cell differentiation

Organism: Canis lupus familiaris
Source: Gene Ontology annotations
Aspect: biological process
Evidence codes: IEA electronic annotation

The process in which relatively unspecialized cells of the ectoplacental cone acquire specialized structural and/or functional features that characterize chorionic trophoblasts. These cells will migrate towards the spongiotrophoblast layer and give rise to syncytiotrophoblasts of the labyrinthine layer.

Genes annotated directly (2):
- E2F7 (E2F transcription factor 7): involved in, IEA
- E2F8 (E2F transcription factor 8): involved in, IEA

Further genes annotated to more specific terms (1):
- ASCL2 (achaete-scute family bHLH transcription factor 2)

Identifier: GO:0060718
Parent terms: is a cell differentiation; part of chorion development
Child terms with annotated genes: chorionic trophoblast cell development (1)
